Organism: Homo sapiens
Source: DisGeNET, all sources
Class: Neoplastic Process

Score 0.1 to 0.3 (1):
MSH2

Score below 0.1, mostly text-mined (6):
NAT2, COX8A, MLH1, RBM3, TP53, RSPO2

Disease: Malignant neoplasm of sigmoid colon
UMLS: C0153436
